Organism: Homo sapiens
Source: miEAA, miRTarBase mature

microRNAs (2):
hsa-miR-27a-3p hsa-miR-27b-3p

microRNA set: ZNF627
